hypotonia with lactic acidemia and hyperammonemia
Homo sapiens, GenCC gene-disease validity submissions

Identifier: MONDO:0012718

Genes (1):
- MRPS22 (mitochondrial ribosomal protein S22): strong (autosomal recessive, Labcorp Genetics (formerly Invitae)) PMID:1928137 PMID:17873122; supportive (autosomal recessive, Orphanet) PMID:17873122; strong (autosomal recessive, G2P) PMID:17873122; strong (autosomal recessive, PanelApp Australia) PMID:29566152
